HP_CONGENITAL_HIP_DISLOCATION
Homo sapiens, MSigDB 2026.2.Hs, Human Phenotype Ontology

Congenital hip dislocation

Exact source: HP:0001374

Members (87):
- ABCC9 (ATP binding cassette subfamily C member 9)
- ACTA1 (actin alpha 1, skeletal muscle)
- AHDC1 (AT-hook DNA binding motif containing 1)
- ALDH18A1 (aldehyde dehydrogenase 18 family member A1)
- ALDH3A2 (aldehyde dehydrogenase 3 family member A2)
- ATP6V0A2 (ATPase H+ transporting V0 subunit a2)
- ATP6V1A (ATPase H+ transporting V1 subunit A)
- ATP6V1E1 (ATPase H+ transporting V1 subunit E1)
- BICD2 (BICD cargo adaptor 2)
- CCDC8 (coiled-coil domain containing 8 subunit of 3M complex)
- CHRM3 (cholinergic receptor muscarinic 3)
- CLCN3 (Cl-/H+ antiporter 3)
- CLTCL1 (clathrin heavy chain like 1)
- COL12A1 (collagen type XII alpha 1 chain)
- COL1A1 (collagen type I alpha 1 chain)
- COL1A2 (collagen type I alpha 2 chain)
- COL3A1 (collagen type III alpha 1 chain)
- COL5A2 (collagen type V alpha 2 chain)
- COL6A1 (collagen type VI alpha 1 chain)
- COL6A3 (collagen type VI alpha 3 chain)
- CUL7 (cullin 7)
- DHODH (dihydroorotate dehydrogenase (quinone))
- DNAJC21 (DnaJ heat shock protein family (Hsp40) member C21)
- DST (dystonin)
- ECEL1 (endothelin converting enzyme like 1)
- EYA1 (EYA transcriptional coactivator and phosphatase 1)
- FBLN1 (fibulin 1)
- FHL1 (four and a half LIM domains 1)
- FIG4 (FIG4 phosphoinositide 5-phosphatase)
- FLNA (filamin A)
- GEMIN4 (gem nuclear organelle associated protein 4)
- GPC3 (glypican 3)
- GPC4 (glypican 4)
- HACD1 (3-hydroxyacyl-CoA dehydratase 1)
- HDAC4 (histone deacetylase 4)
- HSPG2 (heparan sulfate proteoglycan 2)
- IARS2 (isoleucyl-tRNA synthetase 2, mitochondrial)
- ITGA7 (integrin subunit alpha 7)
- KAT6B (lysine acetyltransferase 6B)
- KDM6A (lysine demethylase 6A)
- KDM6B (lysine demethylase 6B)
- KIF22 (kinesin family member 22)
- KMT2D (lysine methyltransferase 2D)
- LONP1 (lon peptidase 1, mitochondrial)
- LRP1 (LDL receptor related protein 1)
- MAP3K20 (mitogen-activated protein kinase kinase kinase 20)
- MAP3K7 (mitogen-activated protein kinase kinase kinase 7)
- MKKS (MKKS centrosomal shuttling protein)
- MYL2 (myosin light chain 2)
- NAA10 (N-alpha-acetyltransferase 10, NatA catalytic subunit)
- NGLY1 (N-glycanase 1)
- NSDHL (NAD(P) dependent 3-beta-hydroxysteroid dehydrogenase NSDHL)
- OBSL1 (obscurin like cytoskeletal adaptor 1)
- PAFAH1B1 (platelet activating factor acetylhydrolase 1b regulatory subunit 1)
- PIEZO2 (piezo type mechanosensitive ion channel component 2)
- PLOD1 (procollagen-lysine,2-oxoglutarate 5-dioxygenase 1)
- PORCN (porcupine O-acyltransferase)
- PPP2R5D (protein phosphatase 2 regulatory subunit B'delta)
- PRDM5 (PR/SET domain 5)
- PTRH2 (peptidyl-tRNA hydrolase 2)
- PUF60 (poly(U) binding splicing factor 60)
- PYCR1 (pyrroline-5-carboxylate reductase 1)
- RBMX (RNA binding motif protein X-linked)
- RECQL4 (RecQ like helicase 4)
- RYR1 (ryanodine receptor 1)
- SCN4A (sodium voltage-gated channel alpha subunit 4)
- SELENON (selenoprotein N)
- SHROOM4 (shroom family member 4)
- SIX1 (SIX homeobox 1)
- SKOR2 (SKI family transcriptional corepressor 2)
- SNRPB (small nuclear ribonucleoprotein polypeptides B and B1)
- TBCD (tubulin folding cofactor D)
- TBX15 (T-box transcription factor 15)
- TELO2 (telomere maintenance 2)
- THRA (thyroid hormone receptor alpha)
- TPM2 (tropomyosin 2)
- TPM3 (tropomyosin 3)
- TRIM33 (tripartite motif containing 33)
- TSHZ3 (teashirt zinc finger homeobox 3)
- UBE3B (ubiquitin protein ligase E3B)
- USP9X (ubiquitin specific peptidase 9 X-linked)
- VIPAS39 (VPS33B interacting protein, apical-basolateral polarity regulator, spe-39 homolog)
- VPS33B (VPS33B late endosome and lysosome associated)
- WNT7A (Wnt family member 7A)
- YWHAE (tyrosine 3-monooxygenase/tryptophan 5-monooxygenase activation protein epsilon)
- ZIC3 (Zic family zinc finger 3)
- ZNF469 (zinc finger protein 469)
